# spontaneous reversal rate variant WBPhenotype:0001506

Organism: Caenorhabditis elegans
Source: WormEnrichr library Phenotypes WormBase 2018
Set type: genes associated with a phenotype

Genes (13):
- eat-16 (RGS domain-containing protein;Regulator of G-protein signaling 7)
- egl-10 (Regulator of G-protein signaling egl-10)
- flp-20 (FMRF-Like Peptide)
- glc-1 (Glutamate-gated chloride channel alpha)
- glr-1 (Glutamate receptor 1)
- goa-1 (Guanine nucleotide-binding protein G(o) subunit alpha)
- mec-10 (Degenerin mec-10)
- mec-4 (Degenerin mec-4)
- nlg-1 (Carboxylesterase type B domain-containing protein;Neuroligin-1)
- ocrl-1 (Rho-GAP domain-containing protein)
- pdf-1 (Pigment dispersing factor homolog pdf-1)
- pdfr-1 (Calcitonin receptor-like protein 1)
- rsbp-1 (Abi_C domain-containing protein)
